MAGEB4
Homo sapiens, miEAA, miRTarBase mature

microRNAs (45):
hsa-miR-10b-3p hsa-miR-141-5p hsa-miR-149-5p hsa-miR-204-5p hsa-miR-211-5p hsa-miR-302a-5p hsa-miR-3064-5p hsa-miR-3191-5p hsa-miR-326 hsa-miR-330-5p hsa-miR-3942-3p hsa-miR-4287 hsa-miR-4469 hsa-miR-4482-3p hsa-miR-4659a-3p hsa-miR-4659b-3p hsa-miR-4685-3p hsa-miR-4755-5p hsa-miR-4794 hsa-miR-5003-3p hsa-miR-5006-3p hsa-miR-5100 hsa-miR-518c-5p hsa-miR-5584-3p hsa-miR-593-3p
hsa-miR-6072 hsa-miR-623 hsa-miR-627-3p hsa-miR-6504-5p hsa-miR-664a-5p hsa-miR-6741-3p hsa-miR-6764-3p hsa-miR-6817-3p hsa-miR-6822-3p hsa-miR-6824-3p hsa-miR-6832-3p hsa-miR-6845-3p hsa-miR-6867-3p hsa-miR-6873-3p hsa-miR-6875-3p hsa-miR-6891-3p hsa-miR-7110-3p hsa-miR-7113-3p hsa-miR-7159-3p hsa-miR-8057
